# dental enamel hypoplasia

Organism: Rattus norvegicus
Source: Rat Genome Database disease ontology annotations
Evidence codes: IMP mutant phenotype; ISO sequence orthology

An acquired or hereditary condition due to deficiency in the formation of tooth enamel (AMELOGENESIS). It is usually characterized by defective, thin, or malformed DENTAL ENAMEL. Risk factors for enamel hypoplasia include gene mutations, nutritional deficiencies, diseases, and environmental factors.

Genes annotated directly (10):
- Atp1a3 (ATPase Na+/K+ transporting subunit alpha 3): ISO from ClinVar PMID:25624492
- Cftr (CF transmembrane conductance regulator): IMP PMID:31942562
- Cftr<em1Ang>: IMP PMID:31942562
- Cftr<em2Ang>: IMP PMID:31942562
- Col17a1 (collagen type XVII alpha 1 chain): ISO from ClinVar PMID:25741868
- Ctsk (cathepsin K): ISO from ClinVar PMID:10074491
- Galns (galactosamine (N-acetyl)-6-sulfatase): ISO from ClinVar PMID:15235041
- Mecp2 (methyl CpG binding protein 2): ISO from ClinVar PMID:25741868
- Tra2b (transformer 2 beta): ISO from ClinVar PMID:25741868
- Trpc5 (transient receptor potential cation channel, subfamily C, member 5): ISO from ClinVar PMID:25741868

Further genes annotated to more specific terms (48):
- Acp4 (acid phosphatase 4)
- Adnp (activity-dependent neuroprotector homeobox)
- Ambn (ameloblastin)
- Amelx (amelogenin, X-linked)
- Amtn (amelotin)
- Arid1b (AT-rich interaction domain 1B)
- Arsl (arylsulfatase L)
- Braf (B-Raf proto-oncogene, serine/threonine kinase)
- Chchd2 (coiled-coil-helix-coiled-coil-helix domain containing 2)
- Chchd2l2 (coiled-coil-helix-coiled-coil-helix domain containing protein 2-like 2)
- Cnnm4 (cyclin and CBS domain divalent metal cation transport mediator 4)
- Col11a2 (collagen type XI alpha 2 chain)
- Col7a1 (collagen type VII alpha 1 chain)
- Csnk2a1 (casein kinase 2 alpha 1)
- Dhdds (dehydrodolichyl diphosphate synthase subunit)
- Dlx3 (distal-less homeobox 3)
- Enam (enamelin)
- Exoc2 (exocyst complex component 2)
- Fam20a (FAM20A, golgi associated secretory pathway pseudokinase)
- Fam20c (FAM20C, golgi associated secretory pathway kinase)
- Gatad1 (GATA zinc finger domain containing 1)
- Gja1 (gap junction protein, alpha 1)
- Gpr68 (G protein-coupled receptor 68)
- Ifih1 (interferon induced with helicase C domain 1)
- Itgb6 (integrin subunit beta 6)
- Klk4 (kallikrein-related peptidase 4)
- Lamb3 (laminin subunit beta 3)
- Ltbp3 (latent transforming growth factor beta binding protein 3)
- Map2k1 (mitogen activated protein kinase kinase 1)
- Mmp20 (matrix metallopeptidase 20)
- Mtor (mechanistic target of rapamycin kinase)
- Odaph (odontogenesis associated phosphoprotein)
- Pex1 (peroxisomal biogenesis factor 1)
- Pex26 (peroxisomal biogenesis factor 26)
- Pex6 (peroxisomal biogenesis factor 6)
- Phip (PHIP subunit of CUL4-Ring ligase complex)
- Plcg1 (phospholipase C, gamma 1)
- Psph (phosphoserine phosphatase)
- Relt (RELT, TNF receptor)
- Rig1 (RNA sensor RIG-1)
- Rogdi (rogdi atypical leucine zipper)
- Sack1h (scaffolding CK1 anchoring protein H)
- Slc10a7 (solute carrier family 10, member 7)
- Slc24a4 (solute carrier family 24 member 4)
- Sp6 (Sp6 transcription factor)
- Stxbp1 (syntaxin binding protein 1)
- Wdr72 (WD repeat domain 72)
- Wwox (WW domain-containing oxidoreductase)

Identifier: DOID:693
Synonyms: enamel ageneses; Enamel Agenesis; Enamel Hypoplasia; Enamel Hypoplasias; Hypoplastic Enamel; molar incisor hypomineralization
Parent terms: is a teeth hard tissue disease; is a Tooth Abnormalities
Child terms with annotated genes: trichodontoosseous syndrome (1); amelogenesis imperfecta (45); Oculodentodigital Dysplasia, Autosomal Recessive (2); Singleton Merten Syndrome (2)
